Compound: PD181997
Species: Homo sapiens
Database: Probes & Drugs

Targets (4):
- GRIN2B (glutamate ionotropic receptor NMDA type subunit 2B): cellular pActivity 7.76
- GRIN1 (glutamate ionotropic receptor NMDA type subunit 1): cellular pActivity 4.75
- GRIN2C (glutamate ionotropic receptor NMDA type subunit 2C): cellular pActivity 4.32
- GRIN2A (glutamate ionotropic receptor NMDA type subunit 2A): cellular pActivity 4.75
